# RPS6KA2-AS1

Organism: Homo sapiens
Source: Enrichr library lncHUB lncRNA Co-Expression
Set type: genes whose expression correlates most with the named gene across public RNA-seq samples
Resource: https://amp.pharm.mssm.edu/lnchub/

Genes (100):
- ADGRE2 (adhesion G protein-coupled receptor E2)
- AGO3 (argonaute RISC catalytic component 3)
- AGO4 (argonaute RISC component 4)
- AGTPBP1 (ATP/GTP binding carboxypeptidase 1)
- ANKRD44 (ankyrin repeat domain 44)
- ARID1B (AT-rich interaction domain 1B)
- ARL17A (ARF like GTPase 17A)
- ARL17B (ARF like GTPase 17B)
- ARRDC5 (arrestin domain containing 5)
- ATG16L2 (autophagy related 16 like 2)
- ATP8B4 (ATPase phospholipid transporting 8B4 (putative))
- BIN2 (bridging integrator 2)
- BTBD18 (BTB domain containing 18)
- C11orf21 (chromosome 11 open reading frame 21)
- CARD8 (caspase recruitment domain family member 8)
- CBL (Cbl proto-oncogene)
- CCDC200 (coiled-coil domain containing 200)
- CD33 (CD33 molecule)
- CIITA (class II major histocompatibility complex transactivator)
- CLEC12A (C-type lectin domain family 12 member A)
- CNTRL (centriolin)
- CSF3R (colony stimulating factor 3 receptor)
- DENND3 (DENN domain containing 3)
- DNAH1 (dynein axonemal heavy chain 1)
- DNHD1 (dynein heavy chain domain 1)
- DOCK2 (dedicator of cytokinesis 2)
- DOCK8 (dedicator of cytokinesis 8)
- EBLN2 (endogenous Bornavirus like nucleoprotein 2)
- FAM186B (family with sequence similarity 186 member B)
- FLT3 (fms related receptor tyrosine kinase 3)
- GAB3 (GRB2 associated binding protein 3)
- GAPT (GRB2 binding adaptor protein, transmembrane)
- GCNT7 (glucosaminyl (N-acetyl) transferase family member 7)
- GPR174 (G protein-coupled receptor 174)
- HMBOX1 (homeobox containing 1)
- INO80D (INO80 complex subunit D)
- INPP5D (inositol polyphosphate-5-phosphatase D)
- ITGA4 (integrin subunit alpha 4)
- KMT2A (lysine methyltransferase 2A)
- KMT2D (lysine methyltransferase 2D)
- LINGO3 (leucine rich repeat and Ig domain containing 3)
- LRRC37A (leucine rich repeat containing 37A)
- LRRC37A2 (leucine rich repeat containing 37 member A2)
- LRRC37B (leucine rich repeat containing 37B)
- MACROH2A1 (macroH2A.1 histone)
- MPHOSPH9 (M-phase phosphoprotein 9)
- MYCBP2 (MYC binding protein 2)
- MYO1F (myosin IF)
- NAIP (NLR family apoptosis inhibitory protein)
- NCKAP1L (NCK associated protein 1 like)
- NFE2 (nuclear factor, erythroid 2)
- NKTR (natural killer cell triggering receptor)
- NPIPB5 (nuclear pore complex interacting protein family member B5)
- NPIPB6 (nuclear pore complex interacting protein family member B6)
- NPIPB8 (nuclear pore complex interacting protein family member B8)
- NPIPB9 (nuclear pore complex interacting protein family member B9)
- NUTM2G (NUT family member 2G)
- OGT (O-linked N-acetylglucosamine (GlcNAc) transferase)
- P2RX1 (purinergic receptor P2X 1)
- PAN3 (poly(A) specific ribonuclease subunit PAN3)
- PARVG (parvin gamma)
- PIKFYVE (phosphoinositide kinase, FYVE-type zinc finger containing)
- PLCB2 (phospholipase C beta 2)
- PRAM1 (PML-RARA regulated adaptor molecule 1)
- PRKCB (protein kinase C beta)
- RASGRP2 (RAS guanyl releasing protein 2)
- RASGRP4 (RAS guanyl releasing protein 4)
- RGL4 (ral guanine nucleotide dissociation stimulator like 4)
- RGS18 (regulator of G protein signaling 18)
- RSKR (ribosomal protein S6 kinase related)
- S100Z (S100 calcium binding protein Z)
- SEC31B (SEC31 homolog B, COPII component)
- SIRPB2 (signal regulatory protein beta 2)
- SLC22A16 (solute carrier family 22 member 16)
- SMG1 (SMG1 nonsense mediated mRNA decay associated PI3K related kinase)
- SPDYE1 (speedy/RINGO cell cycle regulator family member E1)
- SPDYE16 (speedy/RINGO cell cycle regulator family member E16)
- SPDYE2 (speedy/RINGO cell cycle regulator family member E2)
- SPDYE21 (speedy/RINGO cell cycle regulator family member E21)
- SPDYE2B (speedy/RINGO cell cycle regulator family member E2B)
- SPDYE5 (speedy/RINGO cell cycle regulator family member E5)
- SPDYE6 (speedy/RINGO cell cycle regulator family member E6)
- SPDYE9 (speedy/RINGO cell cycle regulator family member E9)
- SPN (sialophorin)
- SYNE3 (spectrin repeat containing nuclear envelope family member 3)
- TAS2R43 (taste 2 receptor member 43)
- TAS2R46 (taste 2 receptor member 46)
- TEC (tec protein tyrosine kinase)
- TET2 (tet methylcytosine dioxygenase 2)
- TEX52 (testis expressed 52)
- TNRC6B (trinucleotide repeat containing adaptor 6B)
- TSPAN32 (tetraspanin 32)
- TSSK4 (testis specific serine kinase 4)
- VPS13C (vacuolar protein sorting 13 homolog C)
- WDFY2 (WD repeat and FYVE domain containing 2)
- ZMYM6 (zinc finger MYM-type containing 6)
- ZNF169 (zinc finger protein 169)
- ZNF70 (zinc finger protein 70)
- ZNF808 (zinc finger protein 808)
- ZNF852 (zinc finger protein 852)
